Gene list: Lipocalin
Species: Homo sapiens
Database: Enrichr library Pfam Domains 2019
Set type: genes whose proteins contain a domain or belong to a family
Resource: https://pfam.xfam.org/

Genes (33):
- AMBP (alpha-1-microglobulin/bikunin precursor)
- C8G (complement C8 gamma chain)
- CRABP1 (cellular retinoic acid binding protein 1)
- CRABP2 (cellular retinoic acid binding protein 2)
- FABP12 (fatty acid binding protein 12)
- FABP2 (fatty acid binding protein 2)
- FABP3 (fatty acid binding protein 3)
- FABP4 (fatty acid binding protein 4)
- FABP5 (fatty acid binding protein 5)
- FABP5P3 (fatty acid binding protein 5 pseudogene 3)
- FABP7 (fatty acid binding protein 7)
- FABP9 (fatty acid binding protein 9)
- LCN1 (lipocalin 1)
- LCN12 (lipocalin 12)
- LCN15 (lipocalin 15)
- LCN1P1 (lipocalin 1 pseudogene 1)
- LCN2 (lipocalin 2)
- LCN6 (lipocalin 6)
- LCN8 (lipocalin 8)
- LCN9 (lipocalin 9)
- LCNL1 (lipocalin like 1)
- OBP2A (odorant binding protein 2A)
- OBP2B (odorant binding protein 2B)
- ORM1 (orosomucoid 1)
- ORM2 (orosomucoid 2)
- PAEP (progestagen associated endometrial protein)
- PMP2 (peripheral myelin protein 2)
- PTGDS (prostaglandin D2 synthase)
- RBP1 (retinol binding protein 1)
- RBP2 (retinol binding protein 2)
- RBP4 (retinol binding protein 4)
- RBP5 (retinol binding protein 5)
- RBP7 (retinol binding protein 7)
